# distal arthrogryposis type 1C

Organism: Rattus norvegicus
Source: Alliance of Genome Resources disease annotations
Evidence codes: IEA electronic annotation

A distal arthrogryposis type 1 characterized by congenital contractures, scoliosis, and short stature that has material basis in heterozygous or homozygous mutation in the MYLPF gene on chromosome 16p11.2.

Associated genes (1):
- Myl11 (myosin light chain 11): implicated via orthology, IEA based on MYL11 (Hsa)

Identifier: DOID:0112190
Synonyms: DA1C
Parent terms: is a autosomal genetic disease; is a distal arthrogryposis type 1
